Disease: Pelvic Pain
Species: Homo sapiens
Database: DisGeNET, all sources
UMLS: C0030794
Class: Sign or Symptom

Score below 0.1, mostly text-mined (23):
BDNF, IL1B, IL17A, AOAH, CLTC, CCR1, CYP19A1, ATN1, IFNG, IL6, LGALS9, MOS, NGF, CCL2, CCL3, SLC4A1, SOD2, TACR1, VEGFA, TRPV1, IL1R2, BECN1, MUC16
